Organism: Homo sapiens
Source: Harmonizome dataset DisGeNET Gene-Disease Associations
Set type: disease
Association: gene-disease associations curated from genetic association studies
Measurement: genetic association by data aggregation from genome-wide association and other genetic association studies

Genes (16):
PTEN COIL NFE2L2 ENG TGFBR2 F5 TSPAN2 GABPA NDC1 MMP2 ACVRL1 CD38 SERPINE1 SERPINB2 PCYT1A VEGFA

Set: Dural Arteriovenous Fistula
Link: https://www.disgenet.org/browser/0/1/0/C0752156
